GO term: RNA cap trimethylguanosine synthase activity
Species: Xenopus tropicalis
Database: Gene Ontology annotations
Description: Catalysis of two successive methyl transfer reactions from AdoMet to the N-2 atom of guanosine, thereby converting 7-methylguanosine in an RNA cap to 2,2,7 trimethylguanosine.
Identifier: GO:0071164
Synonyms: cap hypermethylase activity; RNA trimethylguanosine synthase activity
Parent terms: is a RNA methyltransferase activity; is a S-adenosylmethionine-dependent methyltransferase activity
Aspect: molecular function
Evidence codes: IBA biological aspect of ancestor

Genes annotated directly (1):
- tgs1 (trimethylguanosine synthase 1): enables, IBA
